Transcription factor: HDAC2 (histone deacetylase 2) (part 5 of 5)
Species: Homo sapiens
Database: TFLink, small- and large-scale evidence

Targets, continued:
DNAJC8, HRCT1, FUOM, SLC44A3, EZH2, RIC1, MFSD8, KLHDC10, TRMT5, APBA1, LYSET, ST8SIA3, RAMP1, ZNF813, CEP295NL, NR5A1, NET1, PNKD, H3-3A, TEK, SDHAF1, PRKAG1, CACNA1G, TCF19, RHBDD3,
CDYL2, PCNX1, ASAH2, TASP1, PRKDC, CLDN3, SLC48A1, MXRA7, SLC20A1, CXCL17, EIF2S2, H2AC20, RNF170, LRP10, ZNF26, ASIC3, MARS2, FOSB, UBXN2B, DGKG, SHBG, PDXDC1, COG1, GRID2, PTPN21,
EPHB1, GLYATL2, RNF126, NDST3, SPACA3, UGP2, PCDHGA7, NDUFAF5, PRDM5, PYCR3, FAM234A, NSD2, RHCE, PKIG, TCEANC, SRR, ZNF460, NUDT1, LOC102723971, C1QTNF1, PCDHGC4, TPI1, TNFRSF18, RBBP7, KANK2,
MASP2, ZNF260, ASXL1, E2F6, GAST, SYPL2, TRNAU1AP, SERPING1, GGA1, PARD3B, H2AC12, CD70, LRCH4, PGM3, KEL, RPL36AL, HSD3B7, ZC3H12A, CPNE8, B3GAT1, RRAGD, ATF2, CITED2, ABCB1, GLT8D2,
ZFYVE1, REXO1, WASHC3, NUP62, MPIG6B, CASP8, EPCAM, FBXO8, CLDN14, TULP1, KIAA1191, GLTP, HSPB9, KCNE2, RNF20, KLHDC2, MT2A, PRR29, ARL1, FGF21, ZNF239, LHFPL2, ELP6, RALGDS, ATP8B3,
RPS23, CSRNP1, KANSL1L, PTS, NFRKB, CEP350, ZNF880, NRSN1, NME4, RPL5, KLRG1, ANKMY2, DRC2, KPNA4, MAP3K10, TIMCC, AKAP17A, SLC66A3, LOC402624, SCN7A, KLHL2, ACKR3, ZFP62, DDX46, ATP13A2,
TBC1D29P, SF1, SEPTIN9, BMP6, OSTC, ZNF436, BIRC3, CLU, NDUFB4, TMEM238, SFR1, TLL1, DYRK4, PLEKHA3, ATP11A, ADRM1, PSEN1, SLC51B, SOCS1, MERTK, CTNS, HTR1A, TUBD1, PIERCE1, TUBA1C,
CLIP1, MIMS2, ATPAF2, OXA1L, ARL10, POGLUT1, CATSPERT, KCND2, YEATS4, TMEM135, ACAD10, LANCL3, PPP2R5A, TMEM179, DGKD, FOSL2, ATOH8, NAPG, ERCC5, CLTCL1, PSTPIP2, SBK2, FMC1, PRR4, TP53BP2,
RANGRF, ALLC, CPNE1, KHDC4, CRABP2, GALK2, IGFBP4, BIRC6, BPTF, SLC25A38, PTMA, SERPINB9, KITLG, CDK12, ZNF570, PTBP2, GAS6, GPR155, ST20, LRIG3, PHTF2, CES2, MFNG, IL20RA, ENOX2,
RBFOX2, QKI, UQCRH, TSPAN18, BBS4, MYO1H, HTRA3, ACP7, FSAF1, ARX, RGS19, DGKK, TOGARAM2, SLITRK3, FANCA, TTC38, SARS2, WDR18, UBE2J1, TAS2R14, GPD1L, STK26, CTBS, XKR9, UGT8,
DNPH1, ALOX15B, CD207, MPHOSPH9, SCRN3, FBXO17, ZNF502, TAF15, ANGPT1, TIMP3, EFHD2, ARFGEF3, INKA2, SCPEP1, NMT1, GPATCH2L, CYB5R3, MYL5, ADH4, TMEM212, FBXO2, SF3A3, GPT2, FAM177A1, BACH1,
MIER3, SNX10, MAPK6, HEMGN, GLRA3, INHBA, CXXC1, ST8SIA2, ZNF785, DIPK1A, RPS20, STRBP, RAP1GAP, ZMAT1, VAT1, MAU2, NT5DC1, MED12, CNST, TMEM190, SOWAHD, KRT15, ATG14, TMEM88, CCDC110,
FCN2, RAPGEF5, IQGAP3, KCNIP2, NEUROD6, DGCR6L, ZIC1, AJUBA, ODC1, MINK1, WNK4, PSMG4, TMEM256-PLSCR3, LRMDA, PPP1R1C, VANGL1, SIAH2, ARL13B, LEPR, TRPV5, BEND3, KAT7, ENKD1, EHBP1L1, ALDH9A1,
NEIL3, NOTUM, AIPL1, MFAP3, NXPH1, DHX30, MEGF11, ZNF621, KCNC2, DPH2, NRSN2, MRPL21, IL2RB, SYNDIG1, WWOX, FKBP1A, REL, ERCC8, TTC39B, MMP24, FBXL3, GRB10, NUP43, CD44, MRPL4,
IGLJ1, LOC400499, FBXL9P, SLC25A23, FGF13, ALDH7A1, NAGA, NHS, BRAP, KRT77, RUNDC3B, TRMT112, CLCN2, NBPF3, SLC19A1, CALN1, ARPP21, GDF5, CDH22, ARHGAP18, ERGIC2, ERO1A, GBF1, TBC1D5, TNFRSF19,
CA6, URGCP-MRPS24, COL23A1, HOXB7, FUNDC1, BEAN1, C2CD5, RFC4, PDE1B, ZNF491, HSPBAP1, FMNL1, MOCS3, MDGA2, SH3YL1, PLEKHA4, SSH1, ZNF550, ADAT1, SLC61A1, SEC22B, BACE2, GATC, CLDN12, ANKRD20A3P,
PI16, MDFIC, ARID3A, RSPRY1, NUP210, ATG13, G6PD, EXOC6B, ARHGEF37, USP10, SYBU, RP9, FAM91A1, CEP44, HNRNPH2, TFE3, OCC1, KIF3C, YTHDF3, NAF1, PSAP, CREB3L3, PTPRE, H2BC15, ATP6V0A4,
OLFML2A, HDAC3, NOP9, ZNF865, DCP1B, NDC80, DRAM1, ORC3, APLN, FLCN, COMMD3-BMI1, LGALS3BP, TNFSF11, RPIA, TMT1B, RAB3IL1, PROM2, THTPA, STAC, TEX56P, PECAM1, C3orf62, GNG4, SSR3, BCL2L12,
CYTIP, HDGFL3, ZC3H7A, CAGE1, TBX4, RAN, HCN2, ETAA1, CAPRIN1, SLC9B1, ENO3, ATP6V0E2, NCDN, CMTR1, IFT43, PPCDC, SLCO1B3, ZNF358, USP41P, DLEU1, B3GNT3, NPY1R, RBM20, COA8, CRIP2,
ALG9, NR1H4, A2M, CNPY4, ACADL, MAD1L1, NBPF9, PEX10, HELZ2, RNASEH2C, TBPL2, ZFP37, DAPP1, SNRNP27, OSGIN2, ZNF182, SLC39A1, PRPSAP1, BET1, RPS15A, HOXA7, APOBEC3H, SDR39U1, MIMS1, CPEB1,
BDKRB2, GLIPR1L2, CEBPA, TAF13, DLX5, PCDHGC3, TAOK3, ADGRD1, TAF4B, DYNLT4, ARF5, VPS29, OARD1, RASGEF1C, EIF2AK1, TRIP10, OTULIN, FAM168A, IHH, PARD6G, NASP, ZNF268, TMEM231, SPRYD4, FKBP14,
PLA2G4D, KHDC1, MAP3K3, CDK2AP1, CILK1, HDAC1, RNF31, KDELR2, MIER2, TRIM61, FAM174B, CLCF1, FLNC, NEO1, YY1AP1, GPHRB, SNRPD3, FAM81B, QTRT1, VGLL1, PAG1, SNRPB2, RIMOC1, NPR1, COX6A1,
PER3, FRMD6, GSTO1, SURF4, GIGYF2, WNT1, LAMA2, HDAC6, QPCT, PLCXD3, RET, CHRNG, MBLAC2, NAA60, HMX1, TSLIG2, PACSIN1, TOMM6, HSP90AB1, FDXR, KSR2, TPCN2, PAAF1, PKIA, BDKRB1,
KCTD8, MPND, DDX17, ITGA8, CDK10, PLD1, DHX36, TRPV4, TULP3, APOM, ANGPTL4, ZNF521, ZNF254, ZBTB20, RNGTT, ATN1, TM2D2, NSMCE1, TMEM80, CIP2A, COPZ1, PITX2, AZIN2, HBQ1, PEX11B,
ORAI3, ZNF628, RHEBL1, TSPYL5, ACSM3, UFD1, PKN3, HDAC2, ZNF248, CCNDBP1, RBBP4, PDE10A, PIN1, NFS1, BRMS1L, GARIN5A, BKGD, AARS2, ZNF77, SPIB, CFAP96, PIDD1, MTRNR2L1, SGK1, TMEM247,
SERPINA1, OTOF, PWWP2A, SHISA7, CABLES2, P2RX1, RTKN2, KDM1A, FLAD1, SUSD5, SLC25A24, DSG2, B3GNT4, JRKL, PTPN2, GNA11, GOLT1B, MZT2B, DPF1, SRP9, ELANE, C11orf96, SFSWAP, EIF3I, TLE4,
PRRX2, SFN, NKIRAS1, THOC3, DDX52, BTD, ERICH6B, RNF34, PERCC1, TM7SF2, GPR20, RDH13, CISD2, COP1, MCL1, CASP3, SPRY3, ZC3H12D, WNT11, ABCG5, CCNJ, CBLC, CHMP2B, BTG3, PDCD2L,
AKR1B10, KLHDC9, CDH2, NIPA1, STK10, IGLV4-69, TMEM144, TAF11, SPTY2D1, HAVCR1, TMEM128, WDR86, ANAPC2, PCMT1, MSANTD1, RPL17, PRR3, SPTBN2, MFF, TGFB3, BDP1, SERPINF1, FPR1, ADIPOR2, FBXL12,
TMEM185A, ZRSR2, OLIG3, ZC4H2, FUT1, DOLPP1, PROX1, DDX21, NWD2, FBXO22, GPC2, GPR37L1, BMP8B, P3H4, ZNF514, CD209, RPS17, GALNT3, P2RX2, L1TD1, RSPO3, ZFP82, GSC, DNMT1, CHL1,
B3GAT3, MYG1, CTSZ, NUDCD3, ZNF354A, THRA, SDSL, TUBA8, CORO2A, RBM48, PPP2R2A, NOL8, CIMIP6, NSG2, ATP5MC1, INTS3, RICTOR, PTGFR, FRS2, FBXO15, TXN2, IQCH, TFF3, RNH1, ENOX1,
BCAP31, MT-ND2, WDR87, ZCCHC9, MANF, ZNF486, MCAM, IL27RA, EIF2B1, CLDN4, POM121, SRP72, ZNF446, BAX, INPP5D, RUBCN, EXOSC10, FAM124A, DRGX, ZNF677, COX4I1, RBM33, FMO5, SOX11, LRRN2,
WDR24, FDPS, PRKCZ, C1orf54, GOLGA3, ACACA, CDK11A, SKA1, MRM1, STRAP, POLL, C17orf113, TMED2, TSSC4, CDC25A, ZNF140, SNRPC, BHLHE40, SYNCRIP, KRABD1, SLC26A6, GLOD5, RASSF2, ADAT2, ZNF525,
NCR1, TNFSF9, MRPS21, NEFM, OLA1, PTPRN, LILRA5, SARDH, DOHH, PHKA1, GALNT1, TCEAL1, UBE2J2, ZNF184, YPEL5, DRD4, ENTPD6, AGL, RTL5, SYT2, COX11, IRX3, TBC1D13, CYP39A1, TRA2A,
GRM4, CIMAP3, COL1A1, GYS1, SGO2, C1orf122, NFATC1, CCDC136, HYKK, ADGRB3, PPP1R11, GLYATL1, ADORA2A, SGSM2, IDS, PHGR1, TRBJ1-5, ONECUT2, C1QTNF2, LIN37, NCF4, NPIPB2, DRICH1, KPNA7, OTUD6B,
PRELP, SVBP, TZMP1, LRFN3, ANP32B, SPPL3, SSX2IP, RAPGEF4, JHY, COL6A5, GAN, PACRGL, LDB1, KRT3, ZNF212, GP2, SLC6A12, HPCA, SLC12A4, ROBO1, PIGN, MARVELD2, SEL1L2, CHRNB2, RRN3,
PCNX2, CFI, PPCS, TEKT3, MMP20, BATF3, MAK, TIPRL, GJB6, PPARD, MAP3K6, FAM241B, YJEFN3, PIAS1, SLC25A43, PRSS35, DTWD1, RASGRF1, TYW3, TTLL8, ZNF706, UCN, BIN2, ZBTB6, MMP23B,
IL17REL, GIT2, PSMB5, DEK, ZNF280B, SOWAHC, GOLM2, WBP1, SHLD1, PUSL1, USF2, NAGLU, GALNT9, ECE1, AGO2, TAF2, STAT4, NDNF, DNAJC5B, ANO9, RPL15, CCSAP, G6PC3, KIF1C, CRNKL1,
ALKBH8, ANK2, JAG1, SLC35F6, SLC12A1, SLC38A6, PLTP, WT1, FIMP1, CRYL1, OXLD1, GNGT1, PRRC2C, TMEM185B, SUV39H1, ZMYM5, E2F5, C1D, MRPS10, DENND6A, SFT2D2, ZNF485, NEK1, EVC, SSTR1,
ABCF2, ZNF594, TRAPPC1, FNDC11, FBXO6, TFF1, CHRNB1, ANKRD54, OAZ2, ANXA2, FLNA, ERN1, PCDHB2, PHOX2B, CENPW, PPP3CB, FAM120A2P, THBS4, MB, ZBTB42, NECAB1, KEAP1, AXL, NOX4, USP11,
NFKBIL1, PHAF1, ETDC, ANKRD60, F2RL1, CAPZA2, ZFP1, PPP1R14C, ARPIN, SPHK2, CFAP46, RNF212, PTTG2, PIWIL4, ITPRIP, GPR101, RRP15, AKAP13, PDZD9, MUC17, FAM186B, CLDN2, C11orf91, MTCH2, SEC31A,
RIPPLY3, DNAJA4, KIZ, SUPT20H, NSUN2, ARHGEF3, TSEN54, SH3TC1, AK8, PCLO, PLAAT2, SLC30A3, TMEM161B, ZNF441, PRSS48, MT1G, SLC22A3, PGC, ROMO1, PNCK, ZNF141, CNOT1, ARHGEF9, GMNC, CADM1,
C17orf100, RPN1, CD37, TBCE, PITPNM1, PILRB, SDC1, MMP25, CCDC148, EMSY, ARL5C, C1QTNF9B, MRM2, TMEM39A, NELL2, SLC6A2, THAP1, GTPBP2, RBL2, GRN, PABPN1L, DPPA2, CHRNA4, DGKH, EAPP,
SMNDC1, MAMDC2, PAN2, TYW2, DENND3, MTERF3, TULP4, NAA80, WDR20, SAYSD1, CCPG1, PYGM, SUSD1, MYLK3, TSR2, SEMA3F, RNASE8, HTRA4, SATL1, TOE1, DLEU7, GPC3, TUBA4B, SRSF7, PLAAT1,
MBTPS2, PRAG1, CYTH2, PASK, AHR, ZNF512, HNRNPL, KMO, GRK5, MICU1, ZNF608, FRMD7, EPS8L3, SRSF11, NUP214, PNPT1, KCNK12, TANGO2, ATP1B3, CHD5, ATG7, CITED1, RNF24, AKNAD1, CACNG5,
CGGBP1, RUNX1, PSMD12, CCDC51, PTRH1, B4GALNT2, IRF2BPL, TP53BP1, YARS1, MYO18A, SDK2, ESAM, POLR1E, INO80C, BBS9, ITGB3BP, ZKSCAN2, TEDC2, NUP50, HFE, MOGAT1, AFG2A, RANBP17, DNAJB11, PDCD7,
DNAI7, SLC17A7, SLC12A8, RLIG1, CHSY1, TIGIT, ANAPC16, OSBPL2, SEMA4A, AP1G2, TCP11L1, HAPLN3, KLHL21, AGO1, AKAP6, ITGB1BP2, UBALD2, RTF2, STX12, MSRB3, SOX3, COA4, CDK19, IRF2, BTK,
TMEM125, HECTD2, CXCL10, ZFAT, ACYP2, LRRC3B, UMODL1, SLC9C2, UCP3, RPL10, FBXO43, FNDC5, USH1C, TRBJ2-6, TKT, NUFIP1, OSBP2, ZNF675, TCOF1, KATNA1, PRPF40A, TRAV3, RASAL1, SPECC1, MSRA,
CENPU, TRIOBP, UBXN2A, ZNF316, DRG2, POLH, HIPK1, ZNF365, STRA6, FAM135B, MYL11, CCDC13, LETM1, DNAJC7, VENTX, CTAGE1, WDFY2, IGHE, COL4A6, PDZK1IP1, MST1, TICRR, ADIPOR1, RBM15, PRDM10,
FAAP24, KIAA1217, YAP1, MYO7A, USP21, SAR1B, RNPC3, FAM3A, SEC23A, MCTP1, PPP2R3A, DNAJA2, CHD9, MEPCE, TARS2, IRF6, YOD1, ACADSB, LSM11, SLC49A3, MAG, BRPF3, PDE7B, RANBP10, PTPN7,
BATF, ZEB2, CYP3A43, C1orf21, LIG3, KDM5C, ODAPH, XPO1, NCALD, RDH10, CENPA, C9orf152, TRIM59, MED8, TNFRSF13C, TMPRSS4, SHC2, AP1S2, FAM174A, TUBB6, PDIA4, INHA, CSMD2, TNS2, CAPS2,
ARHGAP11A, TMEM169, STK38L, CCDC57, POLG, PCM1, XAB2, COL15A1, FNDC3B, UBE2E2, MRI1, SLC38A3, NKAP, CHST7, LRRC61, SLC38A4, RAD21, WDR82, AGTPBP1, GEMIN2, TRBJ2-1, CFAP263, IFI27L2, PREP, NLRP12,
MICAL3, LAMP3, CASTOR2, GPR4, CTC1, METTL6, SEMA4C, ATM, MRPL43, ATG9A, TIMM8B, KLHL23, PRKCB, LRFN5, ANAPC4, PARVG, MPZ, LBHD1, PARN, RAB4B, SPIRE2, SAMM50, PRUNE2, SP8, SPOCD1,
EXOC3L2, SULT6B1, LRWD1, HYI, NSRP1, BCLAF1, PCDHGB5, VSNL1, EIF4ENIF1, GOLT1A, CCER1, PTPRM, IGSF11, MARVELD1, NAGS, HELB, CA3, RPLP1, CCN1, ARMC12, EMILIN1, COMMD5, SELENOW, ATP10A, ZNF862,
TLE7, TRBV5-5, SLC12A5, NPC1L1, QSOX2, QPRT, MTSS1, HOXA9, ZNF596, AGO4, PPFIA4, YY1, RPP30, ELN, RHOD, ZNF227, SLC10A3, PHACTR4, IGF2R, ACSS3, TUBGCP6, DRC3, RYR2, ZNF14, ZNF576,
CNIH4, XRN2, ATP6V1C2, TRABD2A, RPAP3, MRPS35, ILKAP, NUTF2, BAIAP2L2, NFKBIE, DHX34, JADE1, LGALS1, PSME2, EEF1A2, SEC63, TUBB, ADA2, CLSTN3, PLCH2, NIPAL1, CALHM3, ESCO1, NUP35, RBMS1,
MORN3, UBE4A, TLR6, UGGT2, RMC1, TSPAN31, ANG, ESYT1, PLCL1, ZNF318, STRA8, IL17F, SLC20A2, COG7, MICAL2, SLC30A9, KCND1, ZNF230, CFD, COMMD2, LUZP2, ATP1A3, C4orf54, RANBP1, NUDC,
EFS, TTC6, PSMA4, MIEF2, SLC25A36, RAD17, ITM2C, SNX30, CELF5, CERKL, SKA3, TBXAS1, MT-ND5, MCU, CDH3, GFY, GCNT2, KRTAP3-1, RPL7L1, RNF11, RAB27B, C2orf78, SFTPD, FANCM, ZNF85,
ZNF24, TSEN2, TMEM11, TBC1D1, PPP4R4, CHTOP, CEMP1, SPINK2, GLRB, CSF2RB, MTERF2, GJB1, PRPF38B, TSNARE1, SHTN1, DYNLT2B, THBD, SAMD5, CFAP43, EVC2, TTLL11, SLC14A1, LIMK2, PRELID1, RAB3IP,
TBC1D31, PRNT, TMPRSS9, SPATS2L, SPRY2, KDM6B, DEGS2, ABHD16A, PIP5KL1, TRAPPC12, ANKRD17, MS4A7, ARHGEF18, CMKLR1, PKMYT1, LSP1, ATP2B3, SLCO3A1, FASTKD4, SUCLG2, APOC3, CIMAP1B, POR, PGAP4, PLPP3,
TLCD3B, DNAJA1, RALGAPB, HNRNPD, NEK4, PIWIL3, ALG13, TRPC7, TENM4, SLC37A1, STX19, RRAD, KIN, TBCEL, LTF, DIMT1, PSMC1, C4orf50, HMCES, TRIP4, DHX16, DOCK1, SBK1, DIP2C, CIDEB,
ZSCAN18, SAXO2, PGF, CHPT1, RPS16, TIMM17B, AURKC, PRKAB2, TLR1, PIP4P1, ZNF215, DPM3, PFKL, TDRKH, ANKS3, IRF4, MISO1, TM6SF2, CCN5, KANSL3, SNRNP200, SYN2, ZNF333, ARMC5, ANKRD13C,
KCNH1, SIGLEC14, HS3ST6, GLI3, TPK1, WDR17, ST3GAL1, FAM216A, MINDY4, LIN7C, SPEG, RIPK3, FFAR4, BOD1L1, BRD3OS, MINAR1, MORN1, SMIM13, OSBPL7, ARHGEF40, POLD3, TWNK, PCDHGA10, NCR3LG1, PROM1,
CACNA1D, CCDC62, PDE6D, CRIP3, TSPAN5, SLC25A1, CKLF-CMTM1, ZBED8, SERINC3, UBE2B, LACTB, ITIH1, SRARP, NEUROG2, TRIM27, TUBG2, LY6G5C, PCDHGA2, NOP16, NIPSNAP1, TMBIM1, UBA5, ADNP, VPS18, IL10RA,
NFE2L1, KLHL5, CRABP1, TRAF7, ARSL, CCDC126, CDC42EP1, WDR73, CDC40, RPS6KA5, CSGALNACT1, ELOVL4, USP25, TACC2, SLC35G6, CYBRD1, UBE2G2, CARS2, SAMD8, SAMTOR, FHDC1, NDUFA9, MZT2A, NMU, ZNF177,
KAT8, MAGEF1, MYD88, ETF1, DAP3, RASAL3, MAP3K19, IGFBP5, PIK3R1, MTNR1B, MIX23, ZNF709, MUC1, CFAP61, CARMIL1, VWA5A, DUSP11, PPM1J, DUSP6, KRT23, CACUL1, PUM1, CD40, MRFAP1L1, LY6E,
RABGAP1L, TOB2, APOF, FCMR, PTAR1, SUFU, PLCXD2, ZFP2, KLK10, KLHDC7A, TNFRSF1B, CYREN, IL18R1, CA9, IGLV6-57, ZNF37A, SRBD1, UTF1, FGF23, NUP54, RPL23A, CHMP1A, NRP2, COPS2, RNF157,
CEP85L, LOC100505841, C14orf93, GJC2, AKAP7, CYP26C1, R3HCC1, CEP57L1, TTLL6, EEF1E1-BLOC1S5, TAF10, WFDC3, ICA1L, SLC7A8, ZNF814, LRP4, ZFAND6, HEPACAM2, CDCP1, IGHV2-5, PHKG2, RB1, PEX3, SPESP1, RAVER1,
ALOX5, MICU3, KIAA1958, ARL2-SNX15, CRYGN, ARHGEF19, TMEM217, AQP11, KCNS2, GMPS, ACAT2, HOXD1, SLC37A3, HCFC1R1, EFCAB12, DNAJC25-GNG10, AGBL5, HLA-DPB1, BAIAP3, COMMD9, ADGRA2, EPS15, SMARCD2, TTC16, EBF4,
NAPEPLD, CBARP, AAK1, DAP, PSMA1, SESN2, F7, C2orf92, RADIL, GJA1, MARCHF6, CHST15, ARL14EP, PDCL, GLDN, PPP1R12A, RNF125, DCXR, ZNF433, RMI1, TRMT9B, ADCY4, WDR7, TYSND1, DESI2,
PARVB, MTRFR, TRIM29, LRRC10B, TGS1, OR2AT4, MYH7, ERVK3-1, C9orf40, HARS2, MRPS26, IWS1, FAF2, TESMIN, ELAVL4, PPP1R3G, HSF2, AARD, MUC5B, PRORP, FAM151A, WNT5A, PTGES3L, DLGAP1, PLRG1,
GNPNAT1, SH3BGRL3, FAM229B, NCOA6, SLC35E2A, KCNA7, NDUFA3, UMAD1, VCF2, LRRC3, SULT2B1, ATP13A1, TAF1D, ZNF613, ZNF750, SLC38A11, LAMA5, DDX19A, SNTG1, POLR2A, RBP2, MTMR11, CRYBA4, TMC4, FCRL5,
DOCK10, ZSWIM4, ZMAT4, FAM234B, CYB5A, SLCO1C1, B4GALNT3, SYNE2, C4orf33, BEX4, GZMK, TSLP, TMEM239, SFI1, AEN, PPIC, BCO2, DPCD, STAM, CIRSR, CREBZF, SLC35B4, MAP3K2, PELI1, PMS1,
C2, LHPP, ST6GALNAC2, PRKAA2, TMEM192, CASP2, STPG3, SMIM10L1, SUPT4H1, TWIST1, SLC12A2, RPL19, TLE3, ZNF57, DICER1, MACROH2A2, EAF1, XPC, PLXNB3, C19orf47, UNC119B, DUSP16, STEAP1, C8A, OSBPL3,
REEP5, ITM2A, NCOR2, ADGRL4, FGF11, PAX8, METTL27, ZNF233, LMF2, TRBV7-3, TSACC, PRR15, NDRG2, LRPPRC, TMEM87A, CCR7, CCDC66, BICD2, ANKRD36, SFTA2, GLS, KLHDC3, CSF2, CHMP4B, HPF1,
ZMYM6, ERVW-1, S100A11, PAFAH2, SPN, GPHN, HVCN1, C2CD4B, MTAP, MYH11, QSER1, TNRC6B, DSCAML1, PCDH18, C10orf62, TIGD2, LRRC58, ARPIN-AP3S2, DIS3, VWA7, SMARCAD1, SEPTIN1, CFAP92, VAMP2, NUDT22,
SH3BGRL2, RTKN, RHOV, KCTD19, EXD3, MRGPRF, ELF5, FANCC, SAMD15, GPATCH1, COQ10B, CCDC125, ZCCHC4, HMGXB3, CLDN25, BAZ1B, HERC6, TLNRD1, RNF149, WFDC13, DNAJB13, ECH1, SIPA1, ELAC1, SLC66A1LP,
COX15, CCN3, ZNF775, DLC1, RIMBP2, HSBP1L1, ATG3, RNF19A, ADAP1, CHST13, MRPL35, EPM2A, HMGCS2, TFAP2E, GOT2, ZNF777, MINAR2, LMBRD2, TMEM69, WNT2, LAMC3, VMO1, METTL26, ZSCAN20, CYP26A1,
DLL4, PSMD4, SLC17A9, TBL2, RAB34, GART, MUC20, CYP20A1, SYDE1, ZNF493, CPNE5, MLF2, DLST, UEVLD, PHLDB2, GLRX3, XPO5, VPS37A, SYT8, CCL2, BDH1, HOXC5, PHIP, MRPS17, NOTO,
CDC42EP5, STAU1, TMEM213, RPS19BP1, ACTR3B, C19orf73, NLRP10, COL4A3, TRIM11, LMX1B, OGFOD2, FBXL19, NBEAL1, L3MBTL1, KRTAP5-7, H2AZ1, BFSP1, DPP3, YES1, ELAC2, BHLHA15, ILRUN, FBXW4, ADAM23, GOLM1,
CD33, WASHC2C, ALS2CL, ESPL1, ATRAID, BLM, NBR1, SENP2, AP3S1, LRRC47, SART3, TOX3, PFDN6, FEM1A, SLC25A17, CDK2AP2, PRRT2, DNAH2, ATG2A, B3GALT4, GTF2A1, CIZ1, IGSF3, HMX2, DGCR2,
LRRC2, ATP5IF1, MINDY1, TRBJ2-5, RGS9BP, HIP1R, MAPKAPK3, LCMT2, TMED8, STUM, CYP8B1, ISYNA1, GSKIP, ALG6, ELP4, TMEM87B, VEGFD, RCAN2, GUCA1B, RFPL2, SNRNP35, TMEM273, UBE2T, ADI1, DYSF,
UBL4A, EMC6, TCF25, SPHK1, RGS6, SLC28A1, GIPC3, OXSM, ADPRM, SPIRE1, DISP3, DTNBP1, RAB32, IL40, ATP7B, DALRD3, ADIRF, SAV1, LRIG2, EXOC8, LRRC28, TRBJ2-4, PIGL, USP12, MYO15B,
KDM2A, RRBP1, SLC6A3, ZFP91-CNTF, CD99L2, CRYBB1, COL9A2, UNC5D, OXCT2, FKBP10, CYB561D2, KLC3, AGBL3, TMEM176B, IST1, GDF1, ANO3, NODAL, TAF1B, RTP3, TMEM253, TLK2, CFAP77, TREML2, ITPRIPL2,
E2F4, AFAP1, PIGW, ARHGEF16, GATA4, MRE11, UNC119, SPSB3, CIART, RFESD, LPL, FRG1, SMPD1, SMIM26, ZKSCAN1, VMP1, SAR1A, KREMEN1, TBX15, PIK3CD, SAXO5, IFNLR1, KRT13, FBXW11, B4GALT7,
ACADVL, C10orf67, SRD5A3, MAPK14, SLC5A7, XYLT1, MAP3K11, NXT1, IFT122, ZFR, LRP1, ARL8B, GTF3C3, PELI2, SART1, DCAF17, LYPD6B, PEPD, EXOC1L, BMP7, MICOS13, XRCC2, DSP, CUX1, PIGZ,
ASPNAT, RAB33B, GPR26, SGCA, SLC25A53, ZC3H12C, PRICKLE1, MET, SPDEF, ATP5MC2, GFUS, HCN3, LRRC55, NECTIN2, CAPS, PTPRF, RHBDL2, GPR27, DAZAP1, XKR4, CDK17, ATP13A4, STARD6, MRPS2, FRMD4B,
CLDN23, ARHGEF25, ILF2, PPP1R9B, KDM4D, GPX8, KIF22, MRPL20, NOTCH2NLA, CEP250, PCBP4, CALCB, PARP2, AKR1B15, MED30, TIAM2, RNF216, CHP1, TRBV7-9, LRFN1, SORBS2, ANO5, SST, EARS2, RBBP9,
HCCS, SRRM2, ZNF544, PRDM15, TMC2, KDM5B, PPDPF, DNAAF9, REX1BD, NMT2, RASL11A, PGBD5, NXF1, KCNMB4, PLEKHG3, TRPM7, HINFP, CCL25, TTC9B, PABIR2, DGCR8, TTR, BRD3, LZTS1, GDPD4,
RAPGEF1, SYN1, MRPS31, MORN4, PAOX, GRIN2C, POLB, AP5S1, TCIRG1, MEAK7, ABCF1, ERAP1, TUBGCP4, DUSP9, BLOC1S1, IGF2BP3, SCRT1, BTRC, SLC35B3, RAD51AP2, SEC23B, SDHAF2, TMBIM4, DVL3, GFPT2,
CWF19L2, MAD2L2, WDFY1, DCUN1D1, NUDT5, H4C1, ZNF829, EEF1AKMT4, PTTG1IP, SLC39A9, ACHE, ATL2, ABCC12, DMAC2, TFB1M, FANCD2, ABTB3, PHF2, PLSCR3, THUMPD3, SWT1, SLC30A6, DISP2, H2BC3, TTLL5,
IGLV1-36, DCC, SPSB2, NLGN4X, COMMD7, PAPLN, ECT2L, PCDHB14, ODR4, ASS1, SMPDL3B, SDCCAG8, ZNF674, TMEM258, KRT18, INPP1, CCDC186, AARSD1, HIBADH, TLCD4, BSG, STX7, DNAH8, ASCC3, AARS1,
MCHR1, TIGD5, TMEM184B, TBX18, ZNF562, USP43, HAS3, DAPK2, EXOC4, KRABD3, TUNAR, NMUR2, PCDH10, GEMIN4, GALNT2, RNF25, BCL2L13, RTTN, DNALI1, CPNE3, APBB3, PRPF8, CELF1, FAM162A, ARHGAP23,
TBL1XR1, PENK, USP44, NUPR1, MYZAP, UPK3A, RPS26, RSPH14, CHRNA3, KDR, SLIRP, GAREM1, PAPPA, MEAF6, STX3, RNF26, ENTPD8, RTL9, FYB2, TAF6L, PTPN13, FAM43B, CHRNA1, TEAD4, TRPC1,
LDHD, G3BP1, TSPAN14, PYCR1, IMMP1L, SKIL, NUCB2, RBL1, SOX7, EFNA4, GARRE1, CTNNB1, IL15RA, CDC37, SDCBP, CSHL1, KRTAP13-3, TOP1, KDM7A, BBS2, PCGF1, EXOC3L4, VAC14, RAB5A, ART1,
EIF3F, AOC1, TM4SF5, MATCAP1, ARF1, NOM1, CARM1, EMP3, RBBP8NL, TEP1, MTRES1, BTC, SULF1, WRN, SLC13A2, CELF2, TMTC1, SSBP1, C7, TBC1D30, PCDHAC2, INTS6, ACSM5, KRCC1, PDGFA,
ACTR6, CREB3, MRPL13, TIMM21, DUSP28, NRDC, TLE2, ZNF451, SUCLA2, SHISA4, VEPH1, ANKRD33, HFM1, GLI1, ARHGAP4, NRG1, SERPINA3, ANKRD22, TMPRSS13, ATG101, SPMIP8, ARAP2, CLN6, STK17B, INPP5E,
ERICH1, ZNF410, NME8, CEBPD, NOP14, CYP17A1, ICAM4, SMUG1, GNL3, ENTR1, SLC6A20, MCRIP1, PPY, ZNF783, YPEL3, METAP2, ZNF548, ZNF625-ZNF20, PIGT, TGOLN2, HLA-DMB, CER1, BCL6B, CECR2, OSTM1,
ERI3, ORM2, GRID2IP, S1PR4, SAP25, PEX5, WNT7A, WNT9A, GATA1, CHCHD5, CEP89, ZACN, AKAP1, RAB18, OS9, NLRP7, SNRPF, GTSE1, LYRM1, AGFG1, TBCK, MAST3, SERPINC1, CP, MAP2K4,
NMB, POLE3, MRPL33, JOSD1, TPD52L1, ZBTB5, FOXM1, TYMP, LSM10, TAPBP, PTPN23, CD3D, PRRC2B, NOTCH4, CHMP3, HDAC8, FHL3, C1GALT1C1, STEAP4, PLIN5, CISD3, CEP120, AGA, STAG3, AGT,
CD8A, RPL31, TMEM91, EML1, DNAAF19, PSIP1, EGF, SKIC3, POGLUT3, SCML4, TMEM222, OPRL1, COL11A2, RPL11, IFIT5, MREG, TBCCD1, POU2F1, PIK3R4, FOXK1, XPO7, TACO1, NSMF, MADD, DHX33,
DHX58, HOXD13, MANSC1, UTP25, WNT3, REP15, LAMA1, CD72, IGFBP6, C17orf67, USF1, LRFN4, CAPN15, ZNF804A, TBC1D12, TINAG, SYCN, APOA1, AIRE, SRRM3, LGALS7, CDC42SE1, HGFAC, IRF2BP2, STK40,
RPL36A-HNRNPH2, SUSD6, CARHSP1, RPL41, NFKB1, KCNH8, TMEM151B, ARK2C, ZNF467, TMEM184A, FGF4, ELMOD1, BEX1, SOD2, CCDC149, KRTCAP2, KCNA5, ALKBH1, DROSHA, PSMA6, PARS2, EXOC3, FAM222B, NSD3, CCL5,
GJD3, A1CF, AIF1, TAMM41, EIF2A, COPZ2, ZNF527, SLC45A1, HSD11B2, CBX2, APOBEC3G, VSTM2B, C4BPB, ARF3, ATAT1, HSPA6, RAB3GAP1, LHX5, SWAP70, NFASC, ZNF319, BCL7C, C18orf54, NR1H3, PAK6,
FAT2, IGFBP7, SPEN, IGDCC3, IMPA2, TAP2, ADAMTS14, ANO8, TIMELESS, SENP5, PLEKHM1, FRMD4A, F10, NAE1, PDE7A, ZNF563, ASB4, PCSK2, CHST14, ZNF844, TRIM24, FBXW5, FRRS1L, CATSPERG, CCDC59,
ACACB, NEMP2, ZNF69, AP5Z1, METTL8, WHR1, ARFGAP3, MAD2L1, CCNL1, SYNE4, HCFC2, CNTD1, LRSAM1, SEC14L4, GPSM3, ZNF217, WFIKKN1, CD200, CALHM6, ATXN2, SREK1IP1, HMGB1, FOXI3, ATL3, PAPSS2,
E2F2, VAMP7, DOLK, MPRIP, ARSF, MYRIP, EDNRA, MRNIP, ZNHIT1, VPS45, ACER2, CSNK1G2, RAB9B, RCBTB2, GOPC, FASTKD3, MYMK, NPHP3, ZNF555, SLC4A8, ATF7IP, ANXA4, NDFIP2, KMT5B, PLEKHA8,
TCERG1, OGDHL, RTN2, TCTN2, PRKAR2B, TOP3A, HIF1AN, FARP2, ZIC2, FOXK2, AQP5, H2BC11, HPS1, SLX9, SRRM4, ARMH2, NHSL2, MRC2, CPSF2, MRPL28, NECTIN4, TNFSF13, ADRA2A, PEX13, UBR7,
POU2AF1, WDR45, INTS11, ZNF586, TMEM229A, RGMB, SCARB2, SLC17A5, CERS2, ADAM19, GDF9, NDUFC2-KCTD14, CNN3, GPR68, WASF1, ZNF611, CNBD2, AMER3, CRYZ, GTPBP6, TYW1B, AKAP3, ME3, MARCHF4, PDE9A,
CACNA2D3, GRXCR2, FAM162B, TFCP2L1, ITPRID1, TMEM214, RNPEPL1, RIBC1, HDAC5, CCNT1, FBLN5, SRSF9, RAB5B, KCTD11, PRDX5, RIMKLA, ILF3, ANKDD1A, COX10, TUT1, ARID1A, OCIAD2, CBLB, SURF1, WDR54,
PIN4, SH3GL3, ACSF3, LIMA1, APCDD1L, FBXL16, DNAH6, EML4, ABRAXAS2, P4HB, ARHGAP24, CRY2, LDHA, SENP3-EIF4A1, TAL2, LRP1B, ISM1, MYT1, SEMA6D, C3orf52, SLC25A20, GABRB1, RNF39, INAFM1, NPAS3,
JMJD8, PLXND1, HNRNPUL2, PDCD6, RASSF5, XRCC5, FRK, SPIN2B, ZNF30, DOCK8, RNF217, SLC6A15, NUCLEOLIN, GALM, TMEM259, PLA2G12B, COMTD1, C4BPA, DLG2, SPRED1, SGPP2, PHF5A, PSMB10, BCKDHA, FBLN1,
SLC2A12, DET1, FUT2, NDRG1, CSMD3, SUMF2, PPIL3, PHLDA1, RRP7A, MED13, NCR3, RPL10A, APLF, TPM1, HTR7, ANKZF1, ZNF846, NDUFC1, MON2, COX6B1, ZNF292, ESS2, IBTK, BAG1, RIC8B,
CCND2, ST3GAL3, CDHR3, SMAD5, TACR1, C1orf74, DACH1, SLC26A1, TEX38, CD47, GNE, DIP2A, EMC3, KCNQ4, ANKRD44, ITPKA, IER5L, ATAD1, PLXNB2, MRPS28, DNAJB5, CDX1, PARK7, AGK, CDHR4,
NELFA, STAT1, SLC22A23, MATCAP2, C1RL, HINT3, AIFM2, HSPA1B, FBXL13, ZNF276, FKRP, TANK, TP53I3, LAP3, IGHMBP2, CAB39, ALG10B, YLPM1, UBL7, FREM2, CASP6, SF3B6, ZFC3H1, SHC4, CXCL2,
RNF111, KHSRP, PADI6, RALB, PALD1, RIN1, ZNF189, PTPN1, ITPRID2, CHD1L, EFNA1, SPRED2, TMEM52B, CDKN2C, ADSL, IGLV11-55, CT62, NKAPD1, KATNBL1, DCTD, RFC1, C9orf78, ERLN, FAHD1, FAM110B,
PELO, NETO2, AREG, GNPAT, SLC26A5, RREB1, MYEOV, ST6GAL2, CAPN8, RBM4, RAB30, ARL5B, CD320, SIT1, ZNF501, ZNF35, CCL27, CYYR1, PPP2R1A, IGFN1, ADAMTSL3, FDX2, MT-ND4L, ZNF394, PPIF,
DVL2, IFT74, ACOT9, ULK4, RBP1, ARHGAP30, PSPC1, PPIL1, DXO, FAM163A, WDR91, CCNG2, ZNF614, ECEL1, IFITM5, PPP2R5E, ANKRD39, SRI, TMEM263, FGD6, AKT3, SDHAF4, PTCD3, CA2, ZC3H18,
YPEL1, TICAM1, CORO7, WIPI1, TMX1, CCDC159, CNGA1, ZNF584, FADD, TDRP, PIMREG, TNS1, CFAP44, ORMDL1, ITFG1, LRG1, RNF224, KLHL41, FANCB, FOXI2, PIEZO1, MMP11, TKFC, SEPHS1, CBX3,
ZIC3, SNRPE, PDSS2, NYNRIN, RARB, SATB2, CENPL, INTS5, CFAP95, ANKHD1, TRIM52, C12orf42, SHROOM1, NONO, NKX2-6, HENMT1, PPA1, ZNF440, SUPT5H, CCDC47, SRSF8, EPS15L1, RTL8C, MYDGF, ISM2,
PHB1, PTCH1, GABRA5, TEX19, ASB9, NKX1-2, CIB4, LRRK2, THOC5, CENPB, CGB2, CERK, IGSF10, TENT5B, KLF5, RPTOR, DCAF4, IGLC1, C1orf52, RER1, MAP2K7, ARFGEF2, PDIA3, ARSA, MOB3B,
ADGRB2, FAT4, VPS13B, GP9, RHBDL3, ZER1, PECR, ARHGEF28, C2orf76, CIMIP2C, RPUSD1, CTRC, C6orf62, CD36, EMP1, RNASEH1, TTLL1, TNFRSF14, PANO1, GTPBP8, BUD31, PRR5, POU3F3, PSMD11, UBAP2,
ANGPTL6, COPS9, RPS24, SEMA4F, DOK1, FPR2, ADTRP, HIRA, KLHL27, BRF1, ANKRD61, CATSPERE, ZBTB26, ZC3H7B, PGGHG, TRDMT1, TRPV3, MPHOSPH6, MRPL30, CST3, RNF167, RBM5, KIF1A, RNF223, GMEB2,
SLC41A2, TMEM167B, TSKU, RIBC2, TINAGL1, PEDS1, FBXL4, SERINC2, RPL36, PEAR1, SRSF3, LSM1, CCNY, STX1A, SMG1, MLC1, SERHL2, KCNS3, TEX53, ALAS1, CCDC24, FLNB, RBMX2, COX8C, FBXO32,
PLAT, SH3BP2, MRPS15, OTUD4, OPLAH, TMEM140, CCDC117, RERG, ZNF638, TCTN1, DIO2, FITM2, JTB, PKIB, ZNF671, GRIN2B, TMEM132D, NPTX2, PHLDA2, LIG1, ING5, CA5B, LGALS8, FAM3C, HSPA4L,
NDUFA10, B3GNT2, DMPK
